# HOXA10 (homeobox A10)

Organism: Homo sapiens
Source: ChEA3 tissue library, all tissues
Content: genes co-expressed with the factor in samples of this tissue

Co-expressed genes (300):
HOXA9, HOXA11, HOXA13, HOXA6, HOXA7, HOXA5, CLCN1, MACROH2A1, GATA2, IL12A, YBX3, ARL6IP4, SPINK2, ZFP36L2, SRSF9, SLC39A3, STUB1, CYTL1, CD34, COQ8A, HHEX, FHL1, HOXC10, MYB, IRS4,
MSRB3, BCKDK, STAC3, FOXC1, C1QBP, CAT, P2RX1, C3orf80, FAM30B, AK2, RBM42, HOXA4, FAM30C, EGFL7, NFE2, MYOZ3, POLDIP2, ZNF703, MRPL37, SYPL2, MYOT, FLT3, MACROD1, RP6-24A23.6, PGAM2,
FBP2, MYBPC1, RPS2, UQCRFS1, PRSS57, HOXD11, LYL1, HOXA3, RPS6, ATP2A1, LYSMD2, HOXB3, PYCR3, MRPS2, MYLK2, HOXD13, ETS2, TMOD4, CAPN3, NME4, TMEM102, OR2T32P, NENF, PRKAG3, HOXD10,
CLEC11A, MYADML2, MYOZ1, TPM2, GTF3A, ACADS, AC013429.4, HOXC4, MYBPC2, AKR7A2, MAZ, PHKA1, TSPAN32, INKA1, AMPD1, KLHL38, ANKRD23, SLN, GAMT, FPGS, MYF6, SMTNL2, CACNA1S, PYGM, RP11-451G4.2,
CKM, TBX1, FHL3, HOXB6, MZT2B, BTF3, SNRPB, NPR3, AC010970.2, YDJC, DDX28, SYNM, MAPK12, UCP3, TNNC2, WRNIP1, ACTA1, TNNI2, NRIP1, IFRD2, RNPS1, SGCA, CASQ1, TRPC2, DUT,
IGHJ2P, SMTNL1, PPDPFL, SVOPL, ORAI3, STAG3L3, MRPL12, SIX1, SRSF2, RNF220, MYH2, SLFN11, CACNG1, SCN4A, RPL3L, ATAD3A, KLHL15, C10orf71, RCC1L, TNNT3, DHRS7C, CRHBP, PPP1R3D, AK1, NME2,
MCM2, TBX15, RALY, RPS3A, CA3, GNA15, ENO3, KEAP1, MRPL24, SERPINB1, HOXC11, TNNT1, NT5C1A, KCNJ12, ASB10, DES, CTD-2552B11.3, NKX2-3, CTBP2P6, RNF126, BIN1, ACTN3, PGM1, DEPTOR, HOXB2,
MYL1, MYBBP1A, PERM1, RP13-401N8.3, POLD1, ADSS1, CBFA2T3, TALDO1, ST8SIA6, ERG, STBD1, RPL29, CTD-2547E10.6, FYCO1, CLINT1, LRRC75A, GOLGA8N, EMID1, SERPINB6, HOXD3, COX6A2, FITM1, MYPN, MPL, TXLNB,
ABHD17AP6, LSM7, VGLL2, TMEM52, CDKN2A, MRPL38, DUS3L, NUDT8, UBA7, TRIM54, SMCO1, LRRC14B, CYC1, RITA1, MRPS34, ABHD14B, DUSP13B, MRPL16, MUS81, RPS2P5, E2F4, IGHJ1, RPS4X, RYR1, GADD45GIP1,
HJV, NKX2-4, LRRC31, DHRS4, ADCK2, STING1, NAPRT, TRDN, SUB1P4, DCAF6, SH3BGR, PEBP4, PDCD2, TXNRD3, MPG, TFDP1, PDF, CCDC102A, KLHL41, DDX54, CCDC86, WDR18, MDH2, SVIL, IMP3,
APRT, NT5C, CDKN2C, MRPL4, TMEM38A, SIRPAP1, PWP2, ADAMTS1, GYS1, CCDC85B, RPL5, PROB1, RANBP1, HIBADH, SLC25A11, FAM117A, JPH2, RP11-420K14.2, COMT, IDH2, TMEM109, MIF, NDUFAF3, DIPK1B, DGCR6L,
PPP1R3C, AC131097.4, MKX, RUNX2, PLPP7, GRWD1, MCM5, ULK3, MCM7, RBM14, CRTAP, NMNAT3, RNF40, PDLIM3, KLHL40, IDI2, POLD2, TCAP, RP11-123K3.4, WDR5, CD164, ART1, LBX1, ME3, JTB
